DRAM1
Homo sapiens, Harmonizome dataset Pathway Commons Protein-Protein Interactions

DNA-damage regulated autophagy modulator 1. This gene is regulated as part of the p53 tumor suppressor pathway. The gene encodes a lysosomal membrane protein that is required for the induction of autophagy by the pathway. Decreased transcriptional expression of this gene is associated with various tumors. This gene has a pseudogene on chromosome 4. [provided by RefSeq, Jul 2008] (NCBI Entrez Gene Database, 55332)

Link: http://www.ncbi.nlm.nih.gov/gene/55332
Set type: interacting protein
Association: protein-protein associations from low-throughput or high-throughput protein-protein interaction data
Measurement: association by data aggregation

Genes (1):
- APP (amyloid beta precursor protein)
